1,1-Bis(4-hydroxyphenyl)cyclohexane CTD 00004659
Homo sapiens, Enrichr library DSigDB

Set type: genes related to a drug: targets, kinase assay hits, perturbation signatures and literature links
Resource: http://tanlab.ucdenver.edu/DSigDB/DSigDBv1.0/

Genes (16):
- CYP2E1 (cytochrome P450 family 2 subfamily E member 1)
- PPARD (peroxisome proliferator activated receptor delta)
- CYP2C9 (cytochrome P450 family 2 subfamily C member 9)
- NFE2L2 (NFE2 like bZIP transcription factor 2)
- NR1I3 (nuclear receptor subfamily 1 group I member 3)
- CYP2C8 (cytochrome P450 family 2 subfamily C member 8)
- AR (androgen receptor)
- PPARG (peroxisome proliferator activated receptor gamma)
- CYP3A4 (cytochrome P450 family 3 subfamily A member 4)
- NR3C1 (nuclear receptor subfamily 3 group C member 1)
- CYP1A2 (cytochrome P450 family 1 subfamily A member 2)
- CYP19A1 (cytochrome P450 family 19 subfamily A member 1)
- NR1I2 (nuclear receptor subfamily 1 group I member 2)
- ESR1 (estrogen receptor 1)
- CYP2C19 (cytochrome P450 family 2 subfamily C member 19)
- HSPB1 (heat shock protein family B (small) member 1)
